Organism: Bos taurus
Source: Gene Ontology annotations
Aspect: cellular component
Evidence codes: IBA biological aspect of ancestor; IEA electronic annotation; ISS sequence or structural similarity

Genes annotated directly (9):
- GINS1 (GINS complex subunit 1): part of, ISS; IBA
- CDC45 (cell division cycle 45): part of, IEA
- MCM3 (minichromosome maintenance complex component 3): part of, IEA; ISS
- MCM5 (minichromosome maintenance complex component 5): part of, IEA; ISS
- MCM7 (minichromosome maintenance complex component 7): part of, ISS
- GINS4 (GINS complex subunit 4): part of, ISS; IEA
- MCM2 (minichromosome maintenance complex component 2): part of, IEA
- GINS3 (GINS complex subunit 3): part of, ISS; IEA
- MCM6 (minichromosome maintenance complex component 6): part of, IEA; ISS

GO term: CMG complex
A protein complex that contains the GINS complex, Cdc45p, and the heterohexameric MCM complex, and that is involved in unwinding DNA during replication.
Identifier: GO:0071162
Synonyms: unwindosome
Parent terms: is a DNA replication preinitiation complex; part of nuclear chromosome
